# Multifunctional anion exchangers

Organism: Homo sapiens
Source: Harmonizome dataset Reactome Pathways 2024
Set type: pathway
Association: protein-pathway associations from curated pathways
Measurement: association by literature curation

Genes (9):
SLC26A1 SLC26A11 SLC26A2 SLC26A3 SLC26A4 SLC26A6 SLC26A7 SLC26A9 SLC5A12

Link: https://reactome.org/PathwayBrowser/#/R-HSA-427601
